Organism: Mus musculus
Source: miEAA, miRTarBase mature

microRNAs (1):
mmu-miR-149-5p

microRNA set: Ube2i
